Organism: Homo sapiens
Source: miEAA, miRTarBase mature

microRNAs (29):
hsa-miR-125a-3p, hsa-miR-129-5p, hsa-miR-1343-3p, hsa-miR-150-5p, hsa-miR-186-3p, hsa-miR-19a-5p, hsa-miR-19b-1-5p, hsa-miR-19b-2-5p, hsa-miR-3672, hsa-miR-4328, hsa-miR-4524a-3p, hsa-miR-5089-5p, hsa-miR-5691, hsa-miR-615-3p, hsa-miR-619-5p, hsa-miR-640, hsa-miR-6506-5p, hsa-miR-6507-3p, hsa-miR-6742-3p, hsa-miR-6747-3p, hsa-miR-6778-3p, hsa-miR-6783-3p, hsa-miR-6805-3p, hsa-miR-6838-3p, hsa-miR-6852-5p,
hsa-miR-6864-3p, hsa-miR-6885-3p, hsa-miR-8055, hsa-miR-939-3p

microRNA set: ASB8
